Cell type: Monocytes, Colon
Species: Homo sapiens
Database: singleCellBase
Papers: Distinct microbial and immune niches of the Human colon
Tissue: Colon

Markers, PMID 32066951 (2):
CD14, CD68
